# post-embryonic development

Organism: Mus musculus
Source: Gene Ontology annotations
Aspect: biological process
Evidence codes: IBA biological aspect of ancestor; IDA direct assay; IEA electronic annotation; IGI genetic interaction; IMP mutant phenotype; ISO sequence orthology; TAS traceable author statement

The process whose specific outcome is the progression of the organism over time, from the completion of embryonic development to the mature structure. See embryonic development.

Genes annotated directly (113):
- Csrnp1 (cysteine-serine-rich nuclear protein 1): acts upstream of or within, IMP PMID:17143286
- Myl2 (myosin, light polypeptide 2, regulatory, cardiac, slow): acts upstream of or within, IGI with Slc8a1 PMID:15308581
- Slc18a2 (solute carrier family 18 (vesicular monoamine), member 2): acts upstream of or within, IMP PMID:9275230
- Tal2 (T cell acute lymphocytic leukemia 2): acts upstream of or within, IMP PMID:11071772
- Atf5 (activating transcription factor 5): acts upstream of or within, IMP PMID:23090999
- Kcnj1 (potassium inwardly-rectifying channel, subfamily J, member 1): acts upstream of or within, IMP PMID:12122007
- Cyp1a2 (cytochrome P450, family 1, subfamily a, polypeptide 2): acts upstream of or within, IMP PMID:7761462
- Apob (apolipoprotein B): acts upstream of or within, IMP PMID:9852051
- Mir34b (microRNA 34b): acts upstream of or within, IGI with Mir34c PMID:24982181; IGI with Mir449a PMID:24982181; IGI with Mir449c PMID:24982181; IGI with Mir449b PMID:24982181
- Mir449c (microRNA 449c): acts upstream of or within, IGI with Mir34b PMID:24982181; IGI with Mir34c PMID:24982181; IGI with Mir449a PMID:24982181; IGI with Mir449b PMID:24982181
- Bcl2 (B cell leukemia/lymphoma 2): acts upstream of or within, TAS PMID:10674380; IGI with Bcl2l11 PMID:11709185; IMP PMID:11709185; IMP PMID:7812968; 3 more
- Llgl2 (LLGL2 scribble cell polarity complex component): acts upstream of or within, IMP PMID:21606200
- Gigyf2 (GRB10 interacting GYF protein 2): acts upstream of or within, IMP PMID:19744960
- Slc4a10 (solute carrier family 4, sodium bicarbonate cotransporter-like, member 10): acts upstream of or within, IMP PMID:18165320
- Szt2 (SZT2 subunit of KICSTOR complex): acts upstream of or within, IMP PMID:19624305
- Abl2 (ABL proto-oncogene 2, non-receptor tyrosine kinase): acts upstream of or within, IGI with Abl1 PMID:9883720 | involved in, IEA
- Tet2 (tet methylcytosine dioxygenase 2): acts upstream of or within, IMP PMID:18288583
- Psen1 (presenilin 1): acts upstream of or within, IMP PMID:10518543
- Ehbp1l1 (EH domain binding protein 1-like 1): acts upstream of or within, IMP PMID:37042948
- Bmp4 (bone morphogenetic protein 4): acts upstream of or within, IMP PMID:9268572; ISO PMID:8674409
- Sox6 (SRY (sex determining region Y)-box 6): acts upstream of or within, IMP PMID:16462943
- Bcl11b (B cell leukemia/lymphoma 11B): acts upstream of or within, IMP PMID:12717433
- Cfc1 (cryptic, EGF-CFC family member 1): acts upstream of or within, IMP PMID:10521397
- Alx4 (aristaless-like homeobox 4): acts upstream of or within, IMP PMID:9268572
- Schip1 (schwannomin interacting protein 1): acts upstream of or within, IMP PMID:17143286
- Slc8a1 (solute carrier family 8 (sodium/calcium exchanger), member 1): acts upstream of or within, IGI with Myl2 PMID:15308581
- Mmut (methylmalonyl-Coenzyme A mutase): acts upstream of or within, IMP PMID:14555645
- Sgpl1 (sphingosine phosphate lyase 1): acts upstream of or within, IMP PMID:17143286
- Ireb2 (iron responsive element binding protein 2): acts upstream of or within, IGI with Aco1 PMID:18177727 | involved in, IEA
- Fgfr2 (fibroblast growth factor receptor 2): acts upstream of or within, IMP PMID:16989802
- Sod2 (superoxide dismutase 2, mitochondrial): acts upstream of or within, IMP PMID:7493016; IMP PMID:8790408
- Plagl2 (pleiomorphic adenoma gene-like 2): acts upstream of or within, IMP PMID:17983586
- Etnk2 (ethanolamine kinase 2): acts upstream of or within, IMP PMID:16861741
- Kdm5b (lysine demethylase 5B): acts upstream of or within, IMP PMID:24802759
- Itpr1 (inositol 1,4,5-trisphosphate receptor 1): acts upstream of or within, IMP PMID:17590087
- Sema3c (sema domain, immunoglobulin domain (Ig), short basic domain, secreted, (semaphorin) 3C): acts upstream of or within, IMP PMID:11688556
- Abl1 (Abl proto-oncogene 1, non-receptor tyrosine kinase): acts upstream of or within, IGI with Abl2 PMID:9883720 | involved in, IEA
- Flt3 (FMS-like tyrosine kinase 3): acts upstream of or within, IGI with Kmt2a PMID:22674806
- Stk36 (serine/threonine kinase 36): involved in, IMP PMID:16055717
- Ppp1r13l (protein phosphatase 1, regulatory subunit 13 like): acts upstream of or within, IMP PMID:15661756
- Cela1 (chymotrypsin-like elastase family, member 1): acts upstream of or within, IMP PMID:17222338
- Dnmt3l (DNA methyltransferase 3-like): acts upstream of or within, IDA PMID:30834655
- Nppc (natriuretic peptide type C): acts upstream of or within, IMP PMID:17439653
- Ccdc47 (coiled-coil domain containing 47): acts upstream of or within, IMP PMID:17204322
- Bcl2l11 (BCL2 like 11): acts upstream of or within, IGI with Bcl2 PMID:11709185
- Lhx1 (LIM homeobox protein 1): acts upstream of or within, IMP PMID:17664423
- Ago2 (argonaute RISC catalytic subunit 2): acts upstream of or within, IMP PMID:20424607
- Ndn (necdin, MAGE family member): acts upstream of or within, IMP PMID:10508517
- Chst11 (carbohydrate sulfotransferase 11): acts upstream of or within, IMP PMID:16079159
- Mtor (mechanistic target of rapamycin kinase): acts upstream of or within, IMP PMID:25139234
- Mnx1 (motor neuron and pancreas homeobox 1): acts upstream of or within, IMP PMID:10482234
- Nr4a2 (nuclear receptor subfamily 4, group A, member 2): acts upstream of or within, IMP PMID:9608532
- Morc3 (microrchidia 3): acts upstream of or within, IMP PMID:17332504
- Gabrg2 (gamma-aminobutyric acid type A receptor, subunit gamma 2): acts upstream of or within, IMP PMID:15850489
- Heg1 (heart development protein with EGF-like domains 1): acts upstream of or within, IMP PMID:19151727
- Emx1 (empty spiracles homeobox 1): acts upstream of or within, IMP PMID:16892058
- Asl (argininosuccinate lyase): acts upstream of or within, IMP PMID:12559843
- Tcf7l2 (transcription factor 7 like 2, T cell specific, HMG box): acts upstream of or within, IMP PMID:23260145
- Foxp2 (forkhead box P2): acts upstream of or within, IMP PMID:17619227
- Selenop (selenoprotein P): acts upstream of or within, IMP PMID:14664694; IMP PMID:14704310
- Smad2 (SMAD family member 2): acts upstream of or within, IGI with Acvr2b PMID:17849440
- Prdm1 (PR domain containing 1, with ZNF domain): acts upstream of or within, IMP PMID:21670299
- Zfp950 (zinc finger protein 950): acts upstream of or within, IMP PMID:17143286
- Inppl1 (inositol polyphosphate phosphatase-like 1): acts upstream of or within, IMP PMID:11343120
- Kmt2a (lysine (K)-specific methyltransferase 2A): acts upstream of or within, IGI with Flt3 PMID:22674806
- Serpina7 (serine (or cysteine) peptidase inhibitor, clade A (alpha-1 antiproteinase, antitrypsin), member 7): involved in, ISO
- Rab3a (RAB3A, member RAS oncogene family): acts upstream of or within, IMP PMID:11359932
- Mecp2 (methyl CpG binding protein 2): acts upstream of or within, IMP PMID:16467389
- Dnmt3a (DNA methyltransferase 3A): acts upstream of or within, IDA PMID:30834655
- Usp9x (ubiquitin specific peptidase 9, X chromosome): acts upstream of or within, IMP PMID:23861879
- Aco1 (aconitase 1): acts upstream of or within, IGI with Ireb2 PMID:18177727 | involved in, IEA
- Aldh5a1 (aldhehyde dehydrogenase family 5, subfamily A1): acts upstream of or within, IMP PMID:12065715
- Invs (inversin): acts upstream of or within, IMP PMID:9771707
- Bax (BCL2-associated X protein): acts upstream of or within, IGI with Bcl2 PMID:9241272
- Trp73 (transformation related protein 73): acts upstream of or within, IMP PMID:10716451; IMP PMID:15483136
- Tgfbr1 (transforming growth factor, beta receptor I): acts upstream of or within, IMP PMID:16806156
- Igf2r (insulin-like growth factor 2 receptor): involved in, IEA
- Tbce (tubulin-specific chaperone E): acts upstream of or within, IMP PMID:7472523
- Mir449b (microRNA 449b): acts upstream of or within, IGI with Mir34b PMID:24982181; IGI with Mir34c PMID:24982181; IGI with Mir449a PMID:24982181; IGI with Mir449c PMID:24982181
- Ercc2 (excision repair cross-complementing rodent repair deficiency, complementation group 2): acts upstream of or within, IMP PMID:11950998; IMP PMID:17020410
- Grcc10 (gene rich cluster, C10 gene): involved in, IBA; IEA; ISO
- Nkx2-3 (NK2 homeobox 3): acts upstream of or within, IMP PMID:10926756
- Zfx (zinc finger protein X-linked): acts upstream of or within, IMP PMID:9187153
- Mir449a (microRNA 449a): acts upstream of or within, IGI with Mir34b PMID:24982181; IGI with Mir34c PMID:24982181; IGI with Mir449c PMID:24982181; IGI with Mir449b PMID:24982181
- Siah1a (siah E3 ubiquitin protein ligase 1A): acts upstream of or within, IMP PMID:11884614
- Gnas (GNAS complex locus): acts upstream of or within, IMP PMID:15797856; IMP PMID:20427744
- Mapk8ip3 (mitogen-activated protein kinase 8 interacting protein 3): acts upstream of or within, IMP PMID:18324732
- Acadm (acyl-Coenzyme A dehydrogenase, medium chain): acts upstream of or within, IMP PMID:16121256
- Dhcr7 (7-dehydrocholesterol reductase): acts upstream of or within, IMP PMID:15005800
- Arid5b (AT-rich interaction domain 5B): acts upstream of or within, IMP PMID:17143286
- Eva1a (eva-1 homolog A, regulator of programmed cell death): acts upstream of or within, IMP PMID:28151473
- Helt (helt bHLH transcription factor): acts upstream of or within, IMP PMID:16968817
- Mecom (MDS1 and EVI1 complex locus): acts upstream of or within, IMP PMID:17029558
- Myt1 (myelin transcription factor 1): acts upstream of or within, IMP PMID:17928203
- Scn9a (sodium channel, voltage-gated, type IX, alpha): acts upstream of or within, IMP PMID:15314237
- Acvr2b (activin receptor IIB): acts upstream of or within, IGI with Smad2 PMID:17849440; IMP PMID:17849440
- Tiparp (TCDD-inducible poly(ADP-ribose) polymerase): acts upstream of or within, IMP PMID:17143286
- Tmtc3 (transmembrane and tetratricopeptide repeat containing 3): acts upstream of or within, IMP PMID:21956870
- Atm (ataxia telangiectasia mutated): acts upstream of or within, IMP PMID:8843194
- Atg7 (autophagy related 7): acts upstream of or within, IMP PMID:15866887; IMP PMID:16625205
- Dicer1 (dicer 1, ribonuclease type III): acts upstream of or within, IMP PMID:16682203; IMP PMID:18997113
- Gnaq (guanine nucleotide binding protein, alpha q polypeptide): acts upstream of or within, IMP PMID:15340067
- Dlk1 (delta like non-canonical Notch ligand 1): acts upstream of or within, IDA PMID:19247431
- Gata3 (GATA binding protein 3): acts upstream of or within, IMP PMID:7550312
- Terc (telomerase RNA component): acts upstream of or within, IMP PMID:17554309
- Rc3h2 (ring finger and CCCH-type zinc finger domains 2): acts upstream of or within, IMP PMID:23583643
- Plekha1 (pleckstrin homology domain containing A1): acts upstream of or within, IMP PMID:17143286
- Serp1 (stress-associated endoplasmic reticulum protein 1): acts upstream of or within, IMP PMID:16705175
- Bpnt2 (3'(2'), 5'-bisphosphate nucleotidase 2): acts upstream of or within, IMP PMID:18539921; IMP PMID:18695242
- Atn1 (atrophin 1): acts upstream of or within, IMP PMID:19681162
- Ash1l (ASH1 like histone lysine methyltransferase): acts upstream of or within, IMP PMID:26333994
- Pnlip (pancreatic lipase): involved in, ISO
- Mir34c (microRNA 34c): acts upstream of or within, IGI with Mir34b PMID:24982181; IGI with Mir449a PMID:24982181; IGI with Mir449c PMID:24982181; IGI with Mir449b PMID:24982181

Further genes annotated to more specific terms (23):
Jak2 Vegfa Vps54 Ccdc66 Grk1 Bak1 Atrx Fzd5 Dscam Large1 Myo1e Slc37a4 Ahr Kdr Klf4 Krtap21-1 Kat8 Crb1 Hmgn1 Mir23a Ercc1 Flt1 Enpp1

Identifier: GO:0009791
Parent terms: is a multicellular organismal process; part of multicellular organism development
Child terms with annotated genes: post-embryonic animal morphogenesis (11); post-embryonic camera-type eye development (11); post-embryonic hemopoiesis (7)
